Organism: Bos taurus
Source: Gene Ontology annotations
Aspect: biological process
Evidence codes: IEA electronic annotation

Genes annotated directly (3):
- CCNT2 (cyclin T2): involved in, IEA
- MON1B (MON1 homolog B, secretory trafficking associated): involved in, IEA
- USF1 (upstream transcription factor 1): involved in, IEA

GO term: late viral transcription
The transcription of the final group of viral genes of the viral life cycle, following middle transcription, or where middle transcription doesn't occur, following early transcription. Involves the transcription of genes encoding structural proteins.
Identifier: GO:0019086
Parent terms: is a viral transcription
